focal segmental glomerulosclerosis
Rattus norvegicus, Alliance of Genome Resources disease annotations

A clinicopathological syndrome or diagnostic term for a type of glomerular injury that has multiple causes, primary or secondary. Clinical features include PROTEINURIA, reduced GLOMERULAR FILTRATION RATE, and EDEMA. Kidney biopsy initially indicates focal segmental glomerular consolidation (hyalinosis) or scarring which can progress to globally sclerotic glomeruli leading to eventual KIDNEY FAILURE.

Identifier: DOID:1312
Synonyms: FGS; focal glomerular sclerosis; Focal Glomerulosclerosis; Focal Sclerosing Glomerulonephritides; Focal Sclerosing Glomerulonephritis; FSGS
Parent terms: is a glomerulosclerosis
Child terms with annotated genes: nephrotic syndrome type 2 (6); focal segmental glomerulosclerosis 1 (6); focal segmental glomerulosclerosis 2 (1); focal segmental glomerulosclerosis 5 (1); focal segmental glomerulosclerosis 6 (1); focal segmental glomerulosclerosis 7 (1); focal segmental glomerulosclerosis 8 (2); focal segmental glomerulosclerosis 9 (1); focal segmental glomerulosclerosis 3 (1)
Evidence codes: IAGP association of genotype and phenotype; IDA direct assay; IEA electronic annotation; IEP expression pattern; IMP mutant phenotype

Associated genes (35):
- Actn4 (actinin alpha 4): implicated via orthology, IEA based on ACTN4 (Hsa)
- Actr3 (actin related protein 3): implicated, IAGP PMID:18064521 | marker, IEP PMID:27251563
- Agt (angiotensinogen): marker, IEP PMID:21357516
- Agtr1a (angiotensin II receptor, type 1a): marker, IEP PMID:21357516
- Agtr2 (angiotensin II receptor, type 2): marker, IEP PMID:21357516
- Angpt2 (angiopoietin 2): marker, IEP PMID:16628643
- Apol2 (apolipoprotein L2): implicated via orthology, IEA based on APOL1 (Hsa)
- Apol7al1 (apolipoprotein L7a like 1): implicated via orthology, IEA based on APOL1 (Hsa)
- Apol7bl1 (apolipoprotein L7b like 1): implicated via orthology, IEA based on APOL1 (Hsa)
- Apol9a (apolipoprotein L9a): implicated via orthology, IEA based on APOL1 (Hsa)
- Casp9 (caspase 9): marker, IEP PMID:28245472
- Ccl3 (C-C motif chemokine ligand 3): marker via orthology, IEA based on CCL3 (Hsa)
- Cd2ap (CD2-associated protein): implicated via orthology, IEA based on CD2AP (Hsa)
- Cmas (cytidine monophosphate N-acetylneuraminic acid synthetase): implicated via orthology, IEA based on Cmas (Mmu)
- Hr (HR, lysine demethylase and nuclear receptor corepressor): implicated, IMP PMID:21325752
- Hspb1 (heat shock protein family B (small) member 1): marker via orthology, IEA based on HSPB1 (Hsa)
- Lipc (lipase C, hepatic type): implicated, IAGP PMID:14531811
- LOC120093819 (apolipoprotein L3-like): implicated via orthology, IEA based on APOL1 (Hsa)
- Lpl (lipoprotein lipase): marker, IEP PMID:14531811
- Mmp2 (matrix metallopeptidase 2): marker, IEP PMID:19357873
- Mmp9 (matrix metallopeptidase 9): marker, IEP PMID:19357873
- Myo9a (myosin IXA): implicated via orthology, IEA based on Myo9a (Mmu)
- Pias1 (protein inhibitor of activated STAT, 1): marker, IEP PMID:19350281
- Ppp3ca (protein phosphatase 3 catalytic subunit alpha): marker via orthology, IEA based on PPP3CA (Hsa)
- Ppp3cb (protein phosphatase 3 catalytic subunit beta): marker via orthology, IEA based on PPP3CB (Hsa)
- Rap1gap (Rap1 GTPase-activating protein): marker via orthology, IEA based on RAP1GAP (Hsa)
- Serpine1 (serpin family E member 1): marker, IEP PMID:22303720
- Shh (sonic hedgehog signaling molecule): marker via orthology, IEA based on SHH (Hsa)
- Srgap1 (SLIT-ROBO Rho GTPase activating protein 1): implicated via orthology, IEA based on Srgap1 (Mmu)
- Tmem63c (transmembrane protein 63c): marker via orthology, IEA based on TMEM63C (Hsa)
- Tnfaip2 (TNF alpha induced protein 2): implicated via orthology, IEA based on Tnfaip2 (Mmu)
- Trim8 (tripartite motif-containing 8): implicated via orthology, IEA based on TRIM8 (Hsa)
- Trpc6 (transient receptor potential cation channel, subfamily C, member 6): implicated via orthology, IEA based on TRPC6 (Hsa) | implicated, IDA PMID:23385000; IDA PMID:21839714
- Vldlr (very low density lipoprotein receptor): marker, IEP PMID:11786096
- Vwf (von Willebrand factor): marker via orthology, IEA based on VWF (Hsa)

Further genes annotated to more specific terms (16):
Ace, Actn1, Actn2, Actn3, Anln, Anlnl1, Anxa5, Crb2, Inf2, Myo1e, Nphs2, Nr3c1, Pax2, Pla2g7, Plaur, Plce1
